# exoribonuclease activity, producing 5'-phosphomonoesters (GO:0016896)

Organism: Caenorhabditis elegans
Source: WormEnrichr library GO Molecular Function 2018
Set type: genes annotated to a Gene Ontology molecular function

Genes (11):
- C08B6.8 (Exonuclease domain-containing protein;putative oligoribonuclease)
- crn-4 (3'-5' exonuclease crn-4)
- dis-3 (putative exosome complex exonuclease RRP44)
- disl-2 (DIS3-like exonuclease 2)
- eri-1 (3'-5' exonuclease eri-1)
- M02B7.2 (Exonuclease domain-containing protein)
- parn-1 (3'-5' exoribonuclease parn-1)
- parn-2 (Target of EGR1 protein 1)
- pnpt-1 (polyribonucleotide nucleotidyltransferase)
- R02D3.8 (Exonuclease domain-containing protein)
- xrn-2 (5'-3' exoribonuclease 2 homolog)
